Organism: Dictyostelium discoideum
Source: Gene Ontology annotations
Aspect: molecular function
Evidence codes: IEA electronic annotation

Genes annotated directly (1):
- ogg1 (8-oxoguanine DNA-glycosylase): enables, IEA

Further genes annotated to more specific terms (1):
- MYH (A/G-specific adenine DNA glycosylase)

GO term: oxidized purine nucleobase lesion DNA N-glycosylase activity
Catalysis of the removal of oxidized purine bases by cleaving the N-C1' glycosidic bond between the oxidized purine and the deoxyribose sugar. The reaction involves the formation of a covalent enzyme-substrate intermediate. Release of the enzyme and free base by a beta-elimination or a beta, gamma-elimination mechanism results in the cleavage of the DNA backbone 3' of the apurinic (AP) site.
Identifier: GO:0008534
Synonyms: oxidized purine base lesion DNA N-glycosylase activity
Parent terms: is a oxidized base lesion DNA N-glycosylase activity
Child terms with annotated genes: 8-oxo-7,8-dihydroguanine DNA N-glycosylase activity (2)
